Organism: Homo sapiens
Source: Enrichr library BioPlex 2017
Set type: proteins that physically interact with the named protein or belong to its complex
Resource: http://bioplex.hms.harvard.edu/

Genes (37):
- ATG4C (autophagy related 4C cysteine peptidase)
- ATPAF2 (ATP synthase mitochondrial F1 complex assembly factor 2)
- CCL21 (C-C motif chemokine ligand 21)
- CIZ1 (CDKN1A interacting zinc finger protein 1)
- CUL3 (cullin 3)
- EMC7 (ER membrane protein complex subunit 7)
- ETFRF1 (electron transfer flavoprotein regulatory factor 1)
- FMC1 (formation of mitochondrial complex V assembly factor 1)
- GFER (growth factor, augmenter of liver regeneration)
- GLUD1 (glutamate dehydrogenase 1)
- GLUD2 (glutamate dehydrogenase 2)
- GMNN (geminin DNA replication inhibitor)
- KLHL13 (kelch like family member 13)
- KLHL20 (kelch like family member 20)
- KLHL26 (kelch like family member 26)
- KLHL9 (kelch like family member 9)
- LYRM4 (LYR motif containing 4)
- LYRM7 (LYR motif containing 7)
- METTL15 (methyltransferase 15, mitochondrial 12S rRNA N4-cytidine)
- MICU1 (mitochondrial calcium uptake 1)
- MICU2 (mitochondrial calcium uptake 2)
- NDUFAF5 (NADH:ubiquinone oxidoreductase complex assembly factor 5)
- NDUFB9 (NADH:ubiquinone oxidoreductase subunit B9)
- NFS1 (NFS1 cysteine desulfurase)
- NIPSNAP2 (nipsnap homolog 2)
- NOA1 (nitric oxide associated 1)
- NOB1 (NIN1 (RPN12) binding protein 1 homolog)
- NUDCD3 (NudC domain containing 3)
- POLDIP3 (DNA polymerase delta interacting protein 3)
- RBM14-RBM4 (RBM14-RBM4 readthrough)
- RBM15B (RNA binding motif protein 15B)
- SCAF8 (SR-related CTD associated factor 8)
- SCARF2 (scavenger receptor class F member 2)
- TMEM223 (transmembrane protein 223)
- TRMT6 (tRNA methyltransferase 6 non-catalytic subunit)
- ZBTB33 (zinc finger and BTB domain containing 33)
- ZBTB34 (zinc finger and BTB domain containing 34)

Gene list: KLHL22
